Kinase: FER (FER tyrosine kinase)
Organism: Homo sapiens
Source: KEA3, prePPI library
Content: binding partners predicted by PrePPI

Interacting proteins (640):
ABI1, ABI2, ABI3, ABL1, ABL2, ACKR2, ACTN1, ACTN3, ACVR1, ACVR1B, ACVR2A, ADAM10, ADAM17, ADIPOQ, ADNP, ADRB2, AGT, AGTR1, AIMP1, AKT1, AKT2, AKT3, ALK, ALS2, AMOT,
ANGPT1, ANKK1, ANOS1, APC, APLP1, APP, ARB2A, ARHGAP10, ARHGAP42, ARHGAP5, ARHGAP6, ARRB2, ASAP1, ASAP2, ASPH, ATAD2B, ATM, ATP1B1, ATP2A2, ATP5F1A, ATP5F1B, ATP7A, ATR, ATXN1, AURKA,
AXL, B2M, BAG3, BAG5, BAZ1B, BAZ2B, BCL2, BCR, BLK, BMP2K, BMPR1A, BMPR1B, BMPR2, BMX, BRAF, BRCA1, BRD10, BRD4, BRWD1, BRWD3, BTBD9, BTK, C5, C5AR1, C5AR2,
CAD, CALCRL, CAMK2B, CAMK2D, CAMKK2, CAND1, CAP1, CAPRIN1, CARMIL1, CASK, CAV1, CBL, CBX4, CCK, CCL11, CCL15, CCL16, CCL17, CCL18, CCL22, CCL23, CCL25, CCL26, CCL3, CCL5,
CCN1, CCNA2, CCNB1, CCND1, CCND2, CCND3, CCNE1, CCNG1, CCNT1, CCNYL1, CCR10, CCSER2, CD2AP, CD3E, CD4, CD44, CD6, CD74, CD80, CD81, CDC27, CDC37, CDC42BPA, CDC5L, CDH1,
CDH5, CDK1, CDK12, CDK17, CDK2, CDK4, CDK5, CDK5R1, CDK6, CDK8, CDK9, CDKL5, CEP350, CERT1, CHEK1, CHL1, CHUK, CILK1, CLCF1, CLK1, CLK3, CLK4, CMTM4, CMTM6, CNKSR3,
CNTF, COX4I1, CREB1, CREBBP, CRK, CSF1R, CSK, CSNK1A1, CSNK1E, CSNK1G1, CSNK1G2, CSNK1G3, CSNK2A1, CSNK2A2, CSNK2A3, CTNNB1, CTNND1, CTR9, CTTN, CTTNBP2NL, CUL1, CUL3, CX3CL1, CX3CR1, CXADR,
CXCL12, CXCL14, CXCR4, CYSLTR1, DCBLD2, DDR2, DDX3X, DLG1, DLG4, DNAJA1, DNM1, DNM2, DNM3, DOCK1, DOCK2, DOCK7, DST, DYNC1H1, DYRK1A, EDNRB, EEF2K, EGF, EGFR, EHBP1, EIF2AK1,
EIF2AK2, EIF2AK3, EIF2S1, ELAVL1, ELP1, ENG, ENPP1, ENPP2, EP300, EPHA2, EPHA4, EPHA6, EPHA7, EPHA8, EPHB1, EPHB2, EPHB4, EPHB6, EPS8, ERBB2, ERBB3, ERBB4, ERBIN, ERN1, ERRFI1,
ESYT2, EZR, F2R, FCER1A, FCHO2, FER, FES, FGF10, FGF2, FGF7, FGFR1, FGFR2, FGFR3, FGFR4, FGR, FLT1, FLT3, FN1, FNDC3A, FRK, FRS2, FYB1, FYN, GAB1, GALNT1,
GALNT2, GGCX, GHR, GJA1, GLRA1, GMIP, GNAQ, GRB2, GRK1, GRK2, GRK3, GRK5, GSK3B, HCK, HCLS1, HDAC1, HDAC4, HDAC6, HDAC9, HGS, HIF1A, HIPK2, HIPK3, HMBOX1, HMGB1,
HMGB2, HNRNPU, HRAS, HSP90AA1, HSP90AB1, HSPA4, HSPA5, HTT, IBTK, IFNG, IGF1, IGF1R, IKBKB, IL12A, IL12RB1, IL12RB2, IL2, IL22, IL31RA, IL6, IL6R, IL6ST, ILK, INO80, INPPL1,
INSR, INSRR, INTS2, IRAK1, IRAK3, IRAK4, IRS1, IRS2, ITCH, ITGA1, ITGA2, ITGA4, ITGA5, ITGAM, ITGAV, ITGB1, ITGB2, ITGB3, ITK, ITSN1, JAK1, JAK2, JAK3, JRKL, JUN,
JUP, KALRN, KAT2B, KCTD4, KDM6B, KDR, KIT, KITLG, KRCC1, LAMB1, LARP4, LATS1, LATS2, LBP, LCK, LECT2, LIF, LIMA1, LIMK1, LMTK1, LMTK2, LMTK3, LRPPRC, LRRK1, LRRK2,
LYN, LYST, MAGT1, MAP2, MAP2K1, MAP2K4, MAP2K5, MAP3K1, MAP3K10, MAP3K11, MAP3K12, MAP3K13, MAP3K2, MAP3K20, MAP3K21, MAP3K3, MAP3K4, MAP3K5, MAP3K7, MAP3K9, MAP4K1, MAP4K3, MAP4K5, MAPK1, MAPK14,
MAPK3, MAPK6, MAPK7, MAPK8, MAPK9, MAPKAPK2, MAPKAPK5, MARK3, MASTL, MATK, MATR3, MCC, MDM2, MERTK, MET, MEX3B, MIF, MMS19, MOB1B, MORC3, MRE11, MSN, MTOR, MYC, MYO3A,
MYO6, NAA15, NAA16, NBN, NCK1, NCK2, NCOR1, NEDD4, NEDD9, NEK1, NEK2, NEK4, NEK9, NF2, NLK, NOD2, NPAS2, NPHP1, NPM1, NRP2, NSF, NTRK1, NTRK2, NTRK3, NUB1,
NXF1, OPHN1, OSM, OXSR1, P4HA1, P4HA2, PAFAH1B1, PAK1, PAK2, PAK3, PALS1, PARD3, PDCD10, PDCD6IP, PDGFA, PDGFD, PDGFRA, PDGFRB, PDPK1, PECAM1, PEX13, PHIP, PIBF1, PIK3CA, PIK3CB,
PIK3R1, PIK3R3, PIM1, PJA2, PKDCC, PKM, PKN1, PKN2, PLAUR, PLD1, PLEKHA7, PLK2, PLK4, PLS3, PNN, POGK, POMK, PPARGC1A, PPFIBP1, PPP1R12A, PPP1R2, PPP1R7, PPP2CA, PPP2R1A, PRKAA1,
PRKACA, PRKACB, PRKCA, PRKCB, PRKCD, PRKCE, PRKCH, PRKCI, PRKCZ, PRKD1, PRKD3, PRKDC, PRKG1, PRKX, PRLR, PRP4K, PRPF18, PSMD4, PSME3, PTEN, PTK2, PTK2B, PTK6, PTPN11, PTPRG,
PXK, RAC1, RAC2, RAD23B, RAD50, RAF1, RALA, RASA1, RB1, RBL2, RELN, RET, RHOA, RIPK1, RIPK2, RND3, ROBO1, ROCK1, ROCK2, ROR1, RPS6KA3, RPS6KB1, RPS6KC1, RTN4, RYK,
S100A7, S100A8, SCRIB, SCYL2, SETD2, SFTPD, SGK3, SH3KBP1, SHC1, SIRT1, SLA, SLIT2, SLK, SMAD2, SMAD3, SMAD4, SMG1, SNCA, SNX2, SNX6, SOCS1, SOD2, SORBS3, SOS1, SOX2,
SPTBN1, SQSTM1, SRC, SRPK1, SRPK2, STAM2, STAT1, STAT3, STAT5A, STK11, STK25, STK3, STK38L, STK4, STMN4, STRN, STT3B, SUMO1, SYK, SYNE1, SYNRG, TAB2, TAF1, TAOK1, TAOK3,
TAP2, TBCK, TBK1, TEC, TEK, TERF1, TGFBR1, TGFBR2, THBS1, THBS4, TIE1, TLK1, TLR4, TMF1, TNFSF11, TNIK, TNK1, TNK2, TNKS, TOR1AIP1, TP53, TPM1, TPM3, TPST1, TPST2,
TRAF6, TRIB3, TRIM24, TRIM28, TRMT1L, TRPM7, TSC2, TTBK2, TXK, TYK2, UBR2, UBR3, UBTF, UFL1, UHMK1, ULK1, ULK2, USP14, UTRN, VAV3, VCAM1, VCP, VEGFA, VEGFC, VRK1,
VRK2, VTN, WASF2, WWP1, XCL2, YES1, YWHAB, YWHAE, YWHAG, YWHAH, YWHAQ, YWHAZ, ZAP70, ZEB2, ZFYVE9
